Organism: Rattus norvegicus
Source: Gene Ontology annotations
Aspect: cellular component
Evidence codes: IBA biological aspect of ancestor; IDA direct assay; IEA electronic annotation; ISO sequence orthology; ISS sequence or structural similarity

Genes annotated directly (10):
- Acrbp (acrosin binding protein): located in, ISS; ISO
- Ccdc136 (coiled-coil domain containing 136): is active in, IBA | located in, ISO
- Cylc1 (cylicin 1): is active in, ISO
- Hyal3 (hyaluronidase 3): located in, ISS; ISO
- Izumo1 (izumo sperm-oocyte fusion 1): is active in, IBA | located in, ISS; IEA; ISO
- Pcsk4 (proprotein convertase subtilisin/kexin type 4): located in, ISS; IEA; ISO
- Rab6a (RAB6A, member RAS oncogene family): located in, ISS; IEA; ISO
- Spaca1 (sperm acrosome associated 1): is active in, IBA | located in, IEA; ISO
- Tekt3 (tektin 3): located in, IDA PMID:21744413
- Tmem95 (transmembrane protein 95): is active in, IBA | located in, ISO

Genes annotated directly: located in, IEA; ISO (6):
Bsg Eqtn Spaca3 Trip11 Usp8 Vps13b

Genes annotated directly: located in, IEA (5):
Mfge8 Atp8b3 Tmem225 Pkdrej Spata31

Genes annotated directly: located in, ISO (9):
Cav1, Cav2, Flot2, Ift88, Pla1a, Serpina5, Slc2a3, Sun1, Tex101

Further genes annotated to more specific terms (9):
Tmem190, Tmco2, Fam170b, Cd46l1, Glipr1l1, Spaca4, C4bpa, Cd46, Izumo3

GO term: acrosomal membrane
The membrane that surrounds the acrosomal lumen. The acrosome is a special type of lysosome in the head of a spermatozoon that contains acid hydrolases and is concerned with the breakdown of the outer membrane of the ovum during fertilization.
Identifier: GO:0002080
Parent terms: is a secretory granule membrane; part of acrosomal vesicle
Child terms with annotated genes: inner acrosomal membrane (8); outer acrosomal membrane (7)
